# Elevated circulating D-threitol concentration

Organism: Homo sapiens
Source: Human Phenotype Ontology gene annotations

The concentration of D-threitol in the blood circulation is above the upper limit of normal.

Genes with this phenotype in their diseases (1):
- RPIA (ribose 5-phosphate isomerase A): ribose-5-P isomerase deficiency (OMIM:608611)

Identifier: HP:0410057
Synonyms: Elevated D-threitol concentration; Elevated D-threitol level; Elevated D-threitol level in blood; Increased D-threitol concentration; Increased D-threitol level; Increased D-threitol level in blood
Parent terms: is a Abnormal circulating sugar alcohol concentration
